PMC4496176-oncotarget-06-8687-s003.xls-breast Down-Regulated-03020 RNA Polymerase 20
Homo sapiens, Enrichr library Rummagene signatures

Study: PMC4496176
Set type: gene sets mined from supplementary tables of open-access papers
Resource: https://rummagene.com/

Labelled down (11):
- ATF1 (activating transcription factor 1)
- ATF3 (activating transcription factor 3)
- EGR4 (early growth response 4)
- EN1 (engrailed homeobox 1)
- ETV4 (ETS variant transcription factor 4)
- FOXO1 (forkhead box O1)
- FOXQ1 (forkhead box Q1)
- NRF1 (nuclear respiratory factor 1)
- SOX5 (SRY-box transcription factor 5)
- SP1 (Sp1 transcription factor)
- USF2 (upstream transcription factor 2, c-fos interacting)
